GO term: cellular heat acclimation
Species: Canis lupus familiaris
Database: Gene Ontology annotations
Description: Any process that increases heat tolerance of a cell in response to high temperatures.
Identifier: GO:0070370
Synonyms: cellular thermotolerance
Parent terms: is a heat acclimation; is a cellular response to heat
Aspect: biological process
Evidence codes: IBA biological aspect of ancestor; IEA electronic annotation

Genes annotated directly (3):
- A0A8I3MNH1: involved in, IBA; IEA
- HSBP1 (heat shock factor binding protein 1): involved in, IBA; IEA
- HSBP1L1 (heat shock factor binding protein 1 like 1): involved in, IBA; IEA
